GeneRIF Biological Term Annotations
Organism: Homo sapiens
Source: Harmonizome
Statements describing functions of genes distilled from biomedical publications

evi5: EVI5, RAB11A, RUNX1
  ecotropic viral integration site 5.  (NCBI Entrez Gene Database, 7813)
polyradiculoneuropathy: IL12A, IL12B, MAG, NFASC, TNF, TNFRSF1B
spats2l: KCTD18, RLS4, SPATS2L
  spermatogenesis associated, serine-rich 2-like.  (NCBI Entrez Gene Database, 26010)
p86l: APP, CALHM1, MAPT
tbc1d16: EGFR, RAB27A, RAB4A, TBC1D16
  TBC1 domain family, member 16.  (NCBI Entrez Gene Database, 125058)
hsamirna4276: COX6C, MIR4276
esco2: ESCO2, ZNF143
  establishment of sister chromatid cohesion N-acetyltransferase 2. This gene encodes a protein that may have acetyltransferase activity and may be required for the establishment of sister chromatid cohesion during the S phase of mitosis. Mutations in this gene have been associated with Roberts syndrome. [provided by RefSeq, Jul 2008] (NCBI Entrez Gene Database, 157570)
ddrgk1: CDK5RAP3, DDRGK1
  DDRGK domain containing 1.  (NCBI Entrez Gene Database, 65992)
dda1: CUL4A, CUL4B, DDA1
  DET1 and DDB1 associated 1.  (NCBI Entrez Gene Database, 79016)
apt: APOE, F2
dpy30: DPY30, ID1, SPAST
  dpy-30 homolog (C. elegans). DPY30 is a component of a Set1-like multiprotein histone methyltransferase complex (Cho et al., 2007 [PubMed 17500065]).[supplied by OMIM, May 2008] (NCBI Entrez Gene Database, 84661)
tfiihmediated: ERCC2, ERCC3
t22q35p23: NCOA1, PAX3
d388a: NME1, PRUNE1
wdfy4: ETS1, WDFY4
  WDFY family member 4.  (NCBI Entrez Gene Database, 57705)
xbp1responsive: OS9, XBP1
cyp11a: CYP11A1, KLF13, KLF4, KLF9
apoaiciiiaiv: APOA1, APOA4, APOA5, APOC3
ego: EGOT, MBP, RNASE2
cav31: CACNA1D, CACNA1G, CACNA1H, RANBP9, SLC30A1
xiia: F12, HRG
arih1: ARIH1, PRKN, UBE2L3
  ariadne RBR E3 ubiquitin protein ligase 1.  (NCBI Entrez Gene Database, 25820)
dok: DOK1, DOK2, DOK3, RET
mtx1: BAK1, GBA2, MT1X, MTX1
  metaxin 1.  (NCBI Entrez Gene Database, 4580)
promoter590: IL4, TNF
amid: AIFM1, AIFM2, BACE1, BCL11B, ENDOG
cyp4501a12a: CYP1A1, CYP2D6, GSTT1
lgals1: IL6ST, LGALS1
  lectin, galactoside-binding, soluble, 1. The galectins are a family of beta-galactoside-binding proteins implicated in modulating cell-cell and cell-matrix interactions. This gene product may act as an autocrine negative growth factor that regulates cell proliferation. [provided by RefSeq, Jul 2008] (NCBI Entrez Gene Database, 3956)
hcrtr1: HCRTR1, HCRTR2, HLA-DRB1, TNF
  hypocretin (orexin) receptor 1. The protein encoded by this gene is a G-protein coupled receptor involved in the regulation of feeding behavior. The encoded protein selectively binds the hypothalamic neuropeptide orexin A. A related gene (HCRTR2) encodes a G-protein coupled receptor that binds orexin A and orexin B. [provided by RefSeq, Jan 2009] (NCBI Entrez Gene Database, 3061)
pnck: EGFR, PNCK, PTEN
  pregnancy up-regulated nonubiquitous CaM kinase. PNCK is a member of the calcium/calmodulin-dependent protein kinase family of protein serine/threonine kinases (see CAMK1; MIM 604998) (Gardner et al., 2000 [PubMed 10673339]).[supplied by OMIM, Mar 2008] (NCBI Entrez Gene Database, 139728)
